Gene list: PMC2726954__F2
Species: Homo sapiens
Database: Harmonizome dataset PFOCR Pathway Figure Associations 2024
Description: Quest for genetic determinants of human longevity: challenges and insights (Pathway Figure Optical Character Recognition, )
Study: PMC2726954
Link: https://pfocr.wikipathways.org/figures/PMC2726954__F2.html
Set type: pathway
Association: protein-pathway associations extracted from figures in published literature
Measurement: association by literature curation

Genes (7):
IGF1R SGK1 IGF1 AKT2 PDK1 PTEN AKT1
